Gene set: Cajal Body (GO:0015030)
Species: Homo sapiens
Database: Enrichr library GO Cellular Component 2026
Set type: genes annotated to a Gene Ontology cellular component
Resource: http://www.geneontology.org/

Genes (39):
ZC3H8, HABP4, SHQ1, VRK1, NOP58, OIP5, ELL, FBL, WRAP53, CDK2, AK6, HINFP, PRPF3, COIL, SNRPC, LSG1, USH1G, PRPF31, LSM10, GEMIN4, FMR1, SRRM2, TOE1, SART1, ICE2,
ZNF473, SART3, ANGEL2, EFTUD2, ISG20, PRPF4, HNRNPA2B1, U2AF1, ZPR1, NPAT, FBLL1, ICE1, SMN1, USPL1
